microRNA set: SUCLG2
Species: Homo sapiens
Database: miEAA, miRTarBase mature

microRNAs (16):
hsa-miR-6887-3p hsa-miR-5581-5p hsa-miR-4297 hsa-miR-4659b-3p hsa-miR-6756-3p hsa-miR-6793-3p hsa-miR-3127-3p hsa-miR-92a-3p hsa-miR-6734-3p hsa-miR-124-3p hsa-miR-3679-3p hsa-miR-627-3p hsa-miR-4659a-3p hsa-miR-2355-5p hsa-miR-6875-3p hsa-miR-6832-3p
